peripheral nervous system axon ensheathment (GO:0032292)
Danio rerio, FishEnrichr library GO Biological Process GeneRIF Predicted zscore

Set type: genes predicted for the term from their co-expression with genes already linked to it

Genes (68):
abcc5, ano1a, apc, appa, appb, arhgap1, arnt2, atp6v0cb, atp6v1aa, atp6v1b2b, c1qtnf4, cacna1aa, cacna1ab, cacna1da, cacng2a, ccdc136b, cdk5r1b, chd5, clcn2b, clstn1, cntn1b, cplx2a, crhb, cxcl11.1, cxcl8a,
dclk2a, diras1a, dkk3a, dmxl2, elavl4, gabrb2a, gja1b, glra1, gpr132b, il1b, kif1b, kif3a, lurap1, macf1a, map1b, mapk8ip3, maptb, mlc1, mstna, mtbl, ntn5, olfm1a, pank2, pmaip1, ptgdsb.1,
pth2, rac3b, s100b, scn8aa, slc17a7a, slc1a2b, slc26a2, slc4a4a, snap25a, sptan1, stmn4, synj1, thrb, tnfb, upk3b, vamp2, wnk1b, zbtb4
